carbon dioxide transport (GO:0015670)
Mus musculus, miEAA, GO Annotations indirect mature

microRNAs (18):
mmu-miR-122-5p, mmu-miR-335-5p, mmu-miR-181a-5p, mmu-miR-1971, mmu-miR-223-3p, mmu-let-7b-5p, mmu-miR-9-5p, mmu-miR-301b-3p, mmu-miR-3064-5p, mmu-miR-3085-3p, mmu-miR-3470a, mmu-miR-3087-3p, mmu-miR-5125, mmu-miR-150-5p, mmu-miR-5127, mmu-miR-1981-5p, mmu-miR-3110-5p, mmu-miR-188-5p
